GO term: snoRNA binding
Species: Arabidopsis thaliana
Database: Gene Ontology annotations
Description: Binding to a small nucleolar RNA.
Identifier: GO:0030515
Parent terms: is a RNA binding
Child terms with annotated genes: U3 snoRNA binding (6); box H/ACA snoRNA binding (3)
Aspect: molecular function
Evidence codes: IBA biological aspect of ancestor; IEA electronic annotation; ISS sequence or structural similarity

Genes annotated directly (4):
- AT4G28200 (U3 small nucleolar RNA-associated-like protein): enables, IEA
- FIB1 (fibrillarin 1): enables, ISS PMID:10829025
- FIB2 (fibrillarin 2): enables, ISS PMID:10829025
- NOP10 (nucleolar RNA-binding Nop10p family protein): enables, IEA

Genes annotated directly: enables, IBA (7):
- ATO (splicing factor-like protein)
- AT3G21540 (transducin family protein / WD-40 repeat family protein)
- AT4G01000 (Ubiquitin-like superfamily protein)
- AT3G06530 (ARM repeat superfamily protein)
- AT3G06455 (ubiquitin family protein)
- IMP4 (Ribosomal RNA processing Brix domain protein)
- AT1G31660 (bystin-like protein)

Genes annotated directly: enables, IEA; IBA (5):
- AT3G05060 (NOP56-like pre RNA processing ribonucleoprotein)
- AT3G12860 (NOP56-like pre RNA processing ribonucleoprotein)
- AT5G27120 (NOP56-like pre RNA processing ribonucleoprotein)
- AT5G27140 (NOP56-like pre RNA processing ribonucleoprotein)
- NOP56 (NOP56-like pre RNA processing ribonucleoprotein)

Further genes annotated to more specific terms (8):
AT5G18180 AT5G08180 YAO EMB2271 AT3G11964 AT3G03920 NOF1 TOZ
